# regulation of secretion by cell (GO:1903530)

Organism: Caenorhabditis elegans
Source: WormEnrichr library GO Biological Process AutoRIF Predicted zscore
Set type: genes predicted for the term from their co-expression with genes already linked to it

Genes (199):
abts-3, acy-1, acy-2, aex-3, amt-3, apa-2, apt-9, arcp-1, B0198.3, bug-1, C03H5.6, C29H12.6, C35E7.2, cab-1, cah-6, ccb-1, cdka-1, cest-19, cfi-1, cha-1, che-12, che-3, che-7, ckr-2, clh-2,
clip-1, cls-3, cmk-1, cpna-5, ctbp-1, daf-19, daf-3, daf-5, dgk-1, dgk-3, dgk-5, DH11.5, dip-2, dmsr-8, dop-5, dyn-1, eat-4, egl-10, egl-2, egl-30, exc-7, exp-2, F10E7.9, F28E10.1, F32B5.7,
F54C8.6, F54E4.3, F54G2.1, F57C7.4, fmil-1, frm-3, frm-8, gar-2, gbb-1, gcy-8, glc-3, glr-1, glr-5, gogo-1, gpa-7, gpb-1, gpcp-1, gpr-158, grk-1, grk-2, H10E21.5, hda-4, ida-1, ilcr-1, inx-1,
jac-1, jip-1, jnk-1, K05F1.6, K09F5.6, kcnl-1, kcnl-3, kvs-3, lad-2, ldb-1, let-526, lgc-39, lgc-56, lin-14, lin-59, M02E1.1, M03C11.1, madd-2, madd-4, magi-1, mapk-15, marc-5, max-1, mfsd-6, mgl-3,
mig-38, miz-1, mpz-1, nca-2, ncx-4, nep-11, nhl-3, nhr-1, nlr-1, nrsn-1, nrx-1, olrn-1, osm-1, pac-1, pde-1, pde-3, pdfr-1, pghm-1, pitp-1, pkc-1, plc-1, pll-1, plx-2, prhg-1, ptp-1,
ptp-3, qui-1, R04E5.8, rab-3, rbf-1, rga-6, rgs-6, rimb-1, rpi-2, rpm-1, sad-1, seb-3, sipa-1, slo-1, sma-9, snt-4, sol-1, spc-1, srsy-2, sul-2, syd-1, syg-1, T04C9.1, T28D6.4, T28D6.5,
tag-180, tba-5, tbc-16, tbc-8, ten-1, tmem-132, tpa-1, trk-1, trp-2, twk-2, tyra-3, ubc-17, unc-1, unc-10, unc-103, unc-104, unc-14, unc-16, unc-18, unc-2, unc-26, unc-36, unc-41, unc-44, unc-51,
unc-53, unc-7, unc-70, unc-73, unc-77, unc-79, unc-80, unc-86, unc-9, W03G11.4, W05H12.1, wdfy-3, Y106G6G.2, Y39G10AR.11, Y43F8C.3, Y54G2A.26, Y64G10A.7, Y73F8A.5, Y97E10AR.1, zag-1, zfh-2, zfp-1, ZK287.1, zoo-1
